Organism: Homo sapiens
Source: Gene Ontology annotations
Aspect: molecular function
Evidence codes: IBA biological aspect of ancestor; IEA electronic annotation; IMP mutant phenotype; ISS sequence or structural similarity

Genes annotated directly (1):
- ADAT2 (adenosine deaminase tRNA specific 2): enables, IMP PMID:40120092; IEA; ISS; IBA

GO term: tRNA-specific adenosine-34 deaminase activity
Catalysis of the reaction: adenosine34 in tRNA + H2O + H+ = inosine34 in tRNA + NH4+.
Identifier: GO:0052717
Synonyms: tRNA(Ala)-A34 deaminase activity
Parent terms: is a tRNA-specific adenosine deaminase activity
